OIT3
Homo sapiens, miEAA, miRTarBase mature

microRNAs (3):
- hsa-miR-203a-3p
- hsa-miR-296-3p
- hsa-miR-5087
